Structure: adult lateral accessory lobe-posterior slope-protocerebral bridge neuron
Species: Drosophila melanogaster
Database: Alliance of Genome Resources curated wild-type expression
Description: Adult interneuron that has dendritic arborizations in the lateral accessory lobe and posterior slope (Wolff et al., 2015; Duhart et al., 2020). Its axon terminals fill all 18 glomeruli of the protocerebral bridge (Lin et al., 2013; Wolff et al., 2015). It also has postsynaptic sites throughout the protocerebral bridge (Duhart et al., 2020). There is one of these cells per hemisphere and it is the only dopaminergic neuron to project to the protocerebral bridge (Duhart et al., 2020). Its cell body is in the tritocerebrum, near the esophageal foramen, and it also has arborization in the tritocerebrum (Nassel and Elekes, 1992, Alekseyenko et al., 2013).
Identifier: FBbt:00111382
Synonyms: adult dopaminergic T1 neuron; CIVP neuron; CLILVLP; CVLP-IDFP-VMP-PB neuron; DA-PB neuron; dopaminergic PB-projecting neuron
Parent terms: is a supraesophageal ganglion neuron; is a large field neuron of the central complex; is a input/output neuron; is a adult dopaminergic neuron

Genes expressed here (1):
- ple (pale): (adult stage, in situ reporter) PMID:29642019
